# GO0015758 glucose transport

Organism: Homo sapiens
Source: miEAA, miRWalk GO mature

microRNAs (110):
- hsa-let-7a-5p
- hsa-let-7b-5p
- hsa-let-7c-5p
- hsa-let-7e-5p
- hsa-let-7g-5p
- hsa-miR-1-3p
- hsa-miR-101-3p
- hsa-miR-103a-3p
- hsa-miR-106b-3p
- hsa-miR-106b-5p
- hsa-miR-10a-5p
- hsa-miR-10b-5p
- hsa-miR-1180-3p
- hsa-miR-122-5p
- hsa-miR-1224-5p
- hsa-miR-1229-3p
- hsa-miR-124-3p
- hsa-miR-125a-3p
- hsa-miR-125a-5p
- hsa-miR-125b-5p
- hsa-miR-1260b
- hsa-miR-1262
- hsa-miR-128-3p
- hsa-miR-1296-5p
- hsa-miR-1301-3p
- hsa-miR-133a-3p
- hsa-miR-133b
- hsa-miR-142-3p
- hsa-miR-143-3p
- hsa-miR-145-5p
- hsa-miR-148a-3p
- hsa-miR-149-3p
- hsa-miR-149-5p
- hsa-miR-155-5p
- hsa-miR-15b-5p
- hsa-miR-16-5p
- hsa-miR-17-5p
- hsa-miR-181a-5p
- hsa-miR-183-5p
- hsa-miR-185-5p
- hsa-miR-186-5p
- hsa-miR-18a-3p
- hsa-miR-1914-5p
- hsa-miR-192-5p
- hsa-miR-193b-3p
- hsa-miR-195-5p
- hsa-miR-196a-5p
- hsa-miR-199a-5p
- hsa-miR-200c-3p
- hsa-miR-203a-3p
- hsa-miR-205-5p
- hsa-miR-20a-5p
- hsa-miR-210-3p
- hsa-miR-218-5p
- hsa-miR-22-3p
- hsa-miR-221-3p
- hsa-miR-222-3p
- hsa-miR-223-3p
- hsa-miR-224-5p
- hsa-miR-23a-3p
- hsa-miR-23b-3p
- hsa-miR-24-3p
- hsa-miR-26a-5p
- hsa-miR-26b-5p
- hsa-miR-27b-3p
- hsa-miR-28-5p
- hsa-miR-296-3p
- hsa-miR-302a-3p
- hsa-miR-302b-3p
- hsa-miR-302c-3p
- hsa-miR-302d-3p
- hsa-miR-30a-3p
- hsa-miR-30a-5p
- hsa-miR-30c-5p
- hsa-miR-31-5p
- hsa-miR-32-5p
- hsa-miR-320a-3p
- hsa-miR-324-3p
- hsa-miR-324-5p
- hsa-miR-328-3p
- hsa-miR-330-3p
- hsa-miR-331-3p
- hsa-miR-335-5p
- hsa-miR-340-5p
- hsa-miR-34a-5p
- hsa-miR-361-5p
- hsa-miR-373-3p
- hsa-miR-374b-5p
- hsa-miR-375-3p
- hsa-miR-378a-5p
- hsa-miR-421
- hsa-miR-423-3p
- hsa-miR-451a
- hsa-miR-484
- hsa-miR-519a-3p
- hsa-miR-615-3p
- hsa-miR-652-3p
- hsa-miR-708-5p
- hsa-miR-744-5p
- hsa-miR-766-3p
- hsa-miR-769-3p
- hsa-miR-877-3p
- hsa-miR-9-5p
- hsa-miR-92a-1-5p
- hsa-miR-92a-3p
- hsa-miR-92b-3p
- hsa-miR-93-3p
- hsa-miR-93-5p
- hsa-miR-98-5p
- hsa-miR-99b-5p
